Organism: Homo sapiens
Source: Probes & Drugs

Targets (4):
- ALDH1A1 (aldehyde dehydrogenase 1 family member A1): biochemical pActivity 4.8
- HSD17B10 (hydroxysteroid 17-beta dehydrogenase 10): biochemical pActivity 5.2
- KDM4E (lysine demethylase 4E): biochemical pActivity 5.45
- POLB (DNA polymerase beta): biochemical pActivity 4.0

Compound: WAY-323031
